# GO0070830 tight junction assembly

Organism: Rattus norvegicus
Source: miEAA, miRWalk GO mature

microRNAs (7):
- rno-miR-124-3p
- rno-miR-15b-5p
- rno-miR-16-5p
- rno-miR-195-5p
- rno-miR-214-3p
- rno-miR-29b-3p
- rno-miR-322-5p
